J82 URINARY TRACT
Homo sapiens, Enrichr library Cancer Cell Line Encyclopedia

Set type: genes highly expressed in a cancer cell line relative to other lines
Resource: https://portals.broadinstitute.org/ccle/home

Genes (61):
LOC100268168, ZNF649, NRK, PSG1, DIO2, PICSAR, NELFE, MGARP, LOC643650, YWHAH-AS1, NLRP10, SYT15, LOC400680, C4BPB, PPME1, CPA3, GABRA3, KRT34, AQP11, SKIC2, LOC100169752, C6orf47, RUNDC3B, PSG2, TMEM52B,
ZNF350, CFAP184, NSAP11, OXTR, NPY4R, USHBP1, FAM110D, KRTAP4-8, RGS7BP, HOXD4, PSG9, HCG18, LOC729059, PDRG1, XK, LOC100506446, LOC344595, MIR503HG, KCND1, LOC100507086, LOC100507109, NPPB, TSSC4, SLC12A3, VPS53,
PRPS1L1, IGFN1, TMEM40, KANK4, LOC100652951, LOC283104, FSCN2, KRT33B, SSTR1, NEXN-AS1, PSG5
